# metalloaminopeptidase activity

Organism: Caenorhabditis elegans
Source: Gene Ontology annotations
Aspect: molecular function
Evidence codes: IBA biological aspect of ancestor; IDA direct assay; IEA electronic annotation

Catalysis of the hydrolysis of a single N-terminal amino acid residue from a polypeptide chain by a mechanism in which water acts as a nucleophile, one or two metal ions hold the water molecule in place, and charged amino acid side chains are ligands for the metal ions.

Genes annotated directly (5):
- dnpp-1 (Aspartyl aminopeptidase): enables, IDA PMID:23427264; IBA
- app-1 (Xaa-Pro aminopeptidase app-1): enables, IDA PMID:11606206; IDA PMID:25905034; IEA
- anp-1 (Aminopeptidase): enables, IDA PMID:31737443; IBA
- map-1 (C6H2-type domain-containing protein;Methionine aminopeptidase): enables, IEA; IBA
- pam-1 (Puromycin-sensitive aminopeptidase): enables, IDA PMID:12930831; IBA

Genes annotated directly: enables, IEA (6):
T27A8.3 pid-5 icpp-55 map-2 F53B6.5 K12C11.1

Genes annotated directly: enables, IBA (8):
T12E12.6, Y67D8C.9, Y42A5A.1, R03G8.6, F49B2.6, AC3.5, Y53F4B.20, T16G12.1

Shown not to apply (1):
- mnp-1 (Matrix non-peptidase homolog 1): enables, IBA

Identifier: GO:0070006
Parent terms: is a aminopeptidase activity; is a metalloexopeptidase activity
